TRIP6
Homo sapiens, miEAA, NPInter mature

microRNAs (46):
hsa-miR-1270, hsa-miR-1236-3p, hsa-miR-578, hsa-miR-3129-5p, hsa-miR-1302, hsa-miR-6884-5p, hsa-miR-4644, hsa-miR-526b-3p, hsa-miR-4311, hsa-miR-876-5p, hsa-miR-126-3p, hsa-miR-149-3p, hsa-miR-485-3p, hsa-miR-516b-3p, hsa-miR-1307-3p, hsa-miR-296-3p, hsa-miR-877-3p, hsa-miR-103a-2-5p, hsa-miR-125a-3p, hsa-miR-378c, hsa-miR-665, hsa-miR-138-2-3p, hsa-miR-646, hsa-miR-542-3p, hsa-miR-1205,
hsa-miR-1253, hsa-miR-4310, hsa-miR-1281, hsa-miR-509-3p, hsa-miR-3167, hsa-miR-516a-3p, hsa-miR-454-3p, hsa-miR-1266-5p, hsa-miR-1972, hsa-miR-125b-5p, hsa-miR-432-3p, hsa-miR-491-3p, hsa-miR-378h, hsa-miR-3126-3p, hsa-miR-125b-2-3p, hsa-miR-18a-3p, hsa-miR-944, hsa-miR-620, hsa-miR-7-2-3p, hsa-miR-539-5p, hsa-miR-4319
